Adenosine deaminase deficiency
Homo sapiens, Enrichr library Rare Diseases AutoRIF Gene Lists

Set type: genes associated with a disease
Resource: https://amp.pharm.mssm.edu/geneshot/

Genes (70):
- ADA (adenosine deaminase)
- ADA2 (adenosine deaminase 2)
- ADO (2-aminoethanethiol dioxygenase)
- ADORA2B (adenosine A2b receptor)
- ADSL (adenylosuccinate lyase)
- AK2 (adenylate kinase 2)
- APOB (apolipoprotein B)
- ATIC (5-aminoimidazole-4-carboxamide ribonucleotide formyltransferase/IMP cyclohydrolase)
- ATM (ATM serine/threonine kinase)
- BAX (BCL2 associated X, apoptosis regulator)
- BCR (BCR activator of RhoGEF and GTPase)
- C3 (complement C3)
- C6 (complement C6)
- CA2 (carbonic anhydrase 2)
- CAPS (calcyphosine)
- CD19 (CD19 molecule)
- CD34 (CD34 molecule)
- CD4 (CD4 molecule)
- CD40 (CD40 molecule)
- CD69 (CD69 molecule)
- CDA (cytidine deaminase)
- CXCL1 (C-X-C motif chemokine ligand 1)
- DCK (deoxycytidine kinase)
- DHFR (dihydrofolate reductase)
- DMD (dystrophin)
- DPP4 (dipeptidyl peptidase 4)
- EFS (embryonal Fyn-associated substrate)
- ERG (ETS transcription factor ERG)
- FAS (Fas cell surface death receptor)
- FOXP3 (forkhead box P3)
- GATA2 (GATA binding protein 2)
- HIF1A (hypoxia inducible factor 1 subunit alpha)
- HLA-A (major histocompatibility complex, class I, A)
- HLA-DQA1 (major histocompatibility complex, class II, DQ alpha 1)
- HP (haptoglobin)
- HPRT1 (hypoxanthine phosphoribosyltransferase 1)
- IKBKB (inhibitor of nuclear factor kappa B kinase subunit beta)
- IKBKG (inhibitor of nuclear factor kappa B kinase regulatory subunit gamma)
- IL2RG (interleukin 2 receptor subunit gamma)
- IL6 (interleukin 6)
- JAK2 (Janus kinase 2)
- JAK3 (Janus kinase 3)
- LCK (LCK proto-oncogene, Src family tyrosine kinase)
- LMO2 (LIM domain only 2)
- MCM4 (minichromosome maintenance complex component 4)
- MECOM (MDS1 and EVI1 complex locus)
- MYB (MYB proto-oncogene, transcription factor)
- MYD88 (MYD88 innate immune signal transduction adaptor)
- NMS (neuromedin S)
- NUCLEOLIN (nucleolin multifunctional protein)
- OTC (ornithine transcarbamylase)
- PDE5A (phosphodiesterase 5A)
- PML (PML nuclear body scaffold)
- PNP (purine nucleoside phosphorylase)
- POLE (DNA polymerase epsilon, catalytic subunit)
- PROM1 (prominin 1)
- PTS (6-pyruvoyltetrahydropterin synthase)
- RAG1 (recombination activating 1)
- RAG2 (recombination activating 2)
- SAMHD1 (SAM and HD domain containing deoxynucleoside triphosphate triphosphohydrolase 1)
- SBDS (SBDS ribosome maturation factor)
- SCD (stearoyl-CoA desaturase)
- SCT (secretin)
- SPHK1 (sphingosine kinase 1)
- TLR2 (toll like receptor 2)
- TLR3 (toll like receptor 3)
- TNF (tumor necrosis factor)
- TUB (TUB bipartite transcription factor)
- UMPS (uridine monophosphate synthetase)
- ZAP70 (zeta chain of T cell receptor associated protein kinase 70)
